Organism: Homo sapiens
Source: Enrichr library DisGeNET
Set type: genes associated with a disease
Resource: https://www.disgenet.org

Genes (81):
- FRMD4A (FERM domain containing 4A)
- ABCB4 (ATP binding cassette subfamily B member 4)
- MUC1 (mucin 1, cell surface associated)
- APOB (apolipoprotein B)
- CYP1A1 (cytochrome P450 family 1 subfamily A member 1)
- TANC1 (tetratricopeptide repeat, ankyrin repeat and coiled-coil containing 1)
- PPARGC1A (PPARG coactivator 1 alpha)
- NPC1L1 (NPC1 like intracellular cholesterol transporter 1)
- STX12 (syntaxin 12)
- HNF4A (hepatocyte nuclear factor 4 alpha)
- PTGS2 (prostaglandin-endoperoxide synthase 2)
- CXCL16 (C-X-C motif chemokine ligand 16)
- XPC (XPC complex subunit, DNA damage recognition and repair factor)
- CCK (cholecystokinin)
- MYO10 (myosin X)
- SLC51B (SLC51 subunit beta)
- MUC2 (mucin 2, oligomeric mucus/gel-forming)
- CA10 (carbonic anhydrase 10 (inactive))
- AR (androgen receptor)
- NR1H3 (nuclear receptor subfamily 1 group H member 3)
- SGCZ (sarcoglycan zeta)
- CDK4 (cyclin dependent kinase 4)
- GUSB (glucuronidase beta)
- PPARGC1B (PPARG coactivator 1 beta)
- SLCO1A2 (solute carrier organic anion transporter family member 1A2)
- SH2D4B (SH2 domain containing 4B)
- NR1H4 (nuclear receptor subfamily 1 group H member 4)
- BAZ2B (bromodomain adjacent to zinc finger domain 2B)
- SULT2A1 (sulfotransferase family 2A member 1)
- ESR2 (estrogen receptor 2)
- PPARG (peroxisome proliferator activated receptor gamma)
- ADRB3 (adrenoceptor beta 3)
- OGG1 (8-oxoguanine DNA glycosylase)
- ABCB11 (ATP binding cassette subfamily B member 11)
- UGT1A (UDP glucuronosyltransferase family 1 member A complex locus)
- UGT1A1 (UDP glucuronosyltransferase family 1 member A1)
- DACH1 (dachshund family transcription factor 1)
- CYP17A1 (cytochrome P450 family 17 subfamily A member 1)
- CYP7A1 (cytochrome P450 family 7 subfamily A member 1)
- CETP (cholesteryl ester transfer protein)
- TMEM114 (transmembrane protein 114)
- ATP11A (ATPase phospholipid transporting 11A)
- MMP2 (matrix metallopeptidase 2)
- SEC23B (SEC23 homolog B, COPII component)
- TLR4 (toll like receptor 4)
- TNC (tenascin C)
- FEN1 (flap structure-specific endonuclease 1)
- SLC11A1 (solute carrier family 11 member 1)
- ABCC3 (ATP binding cassette subfamily C member 3)
- GUSBP11 (GUSB pseudogene 11)
- HMCN1 (hemicentin 1)
- ADCYAP1 (adenylate cyclase activating polypeptide 1)
- CLDN2 (claudin 2)
- GNA14 (G protein subunit alpha 14)
- PLA2G10 (phospholipase A2 group X)
- APOE (apolipoprotein E)
- MMP9 (matrix metallopeptidase 9)
- PLA2G2A (phospholipase A2 group IIA)
- ABCG8 (ATP binding cassette subfamily G member 8)
- MBNL1 (muscleblind like splicing regulator 1)
- SLCO1B1 (solute carrier organic anion transporter family member 1B1)
- GPER1 (G protein-coupled estrogen receptor 1)
- MIR3667HG (MIR3667 host gene)
- L3MBTL4 (L3MBTL histone methyl-lysine binding protein 4)
- PART1 (prostate androgen-regulated transcript 1)
- ABCC2 (ATP binding cassette subfamily C member 2)
- MYPN (myopalladin)
- ABCA4 (ATP binding cassette subfamily A member 4)
- AICDA (activation induced cytidine deaminase)
- GCKR (glucokinase regulator)
- SCT (secretin)
- LDLR (low density lipoprotein receptor)
- ESR1 (estrogen receptor 1)
- FABP6 (fatty acid binding protein 6)
- APOBEC1 (apolipoprotein B mRNA editing enzyme catalytic subunit 1)
- ABCG5 (ATP binding cassette subfamily G member 5)
- MIR210 (microRNA 210)
- RBP4 (retinol binding protein 4)
- PNPLA3 (patatin like domain 3, 1-acylglycerol-3-phosphate O-acyltransferase)
- SLC10A2 (solute carrier family 10 member 2)
- FLVCR2 (FLVCR choline and putative heme transporter 2)

Gene set: Cholecystolithiasis
